medium-chain fatty aldehyde dehydrogenase (NAD+) activity
Bos taurus, Gene Ontology annotations

Catalysis of the reaction: a medium-chain fatty aldehyde + H2O + NAD+ = a medium chain fatty acid + 2 H+ + NADH.

Identifier: GO:0052814
Synonyms: medium-chain-aldehyde dehydrogenase activity
Parent terms: is a fatty aldehyde dehydrogenase (NAD+) activity
Aspect: molecular function
Evidence codes: IEA electronic annotation

Genes annotated directly: enables, IEA (7):
ALDH3A1 ALDH3A2 ALDH1A1 ALDH7A1 ALDH1B1 ALDH3B1 ALDH9A1
